Disease: nuclear type mitochondrial complex I deficiency 5
Species: Xenopus tropicalis
Database: Alliance of Genome Resources disease annotations
Description: A nuclear type mitochondrial complex I deficiency that has material basis in homozygous or compound heterozygous mutation in the NDUFS1 gene on chromosome 2q33.3.
Identifier: DOID:0112068
Synonyms: MC1DN5; NDUFS1-related condition
Parent terms: is a autosomal recessive disease; is a nuclear type mitochondrial complex I deficiency
Evidence codes: IEA electronic annotation

Associated genes (1):
- ndufs1 (NADH:ubiquinone oxidoreductase core subunit S1): implicated via orthology, IEA based on ND-75 (Dme), NDUFS1 (Hsa)
